Gene set: Graft vs Host Disease
Species: Homo sapiens
Database: Harmonizome dataset HuGE Navigator Gene-Phenotype Associations
Set type: phenotype
Association: gene-phenotype associations by automated GWAS curation
Measurement: genetic association by text-mining

Genes (172):
ABCB1, ABCC2, ABO, ACKR1, ADGRL4, AKAP13, ANKRD62P1-PARP4P3, APEX1, ARHGAP45, ASXL1, ATIC, BCL2A1, BPI, CCL2, CCL5, CCR5, CCR6, CCR9, CD14, CD28, CD86, CLEC7A, CTLA4, CYP2B6, CYP2C19,
CYP3A5, EDN1, ESR1, ESR2, FAS, FASLG, FCGR2A, FCGR3A, FCRL3, FEN1, GGH, GSTA1, GSTA2, GSTM1, GSTP1, GSTT1, GZMB, HLA-A, HLA-B, HLA-C, HLA-DPA1, HLA-DPB1, HLA-DQA1, HLA-DQB1, HLA-DRB1,
HLA-DRB3, HLA-DRB4, HLA-DRB5, HLA-E, HLA-G, HLA-H, HMGB1, HMHB1, HPSE, HSPA1L, ICAM1, ICOS, IFNA1, IFNG, IFNGR1, IFNGR2, IL10, IL10RA, IL10RB, IL15RA, IL17A, IL18, IL1A, IL1B, IL1R1,
IL1RN, IL2, IL23R, IL4, IL4R, IL6, IL6R, IL7R, IMPDH1, IRF1, IRF3, ITGA4, KIR2DL1, KIR2DL2, KIR2DL3, KIR2DL4, KIR2DL5A, KIR2DP1, KIR2DS1, KIR2DS2, KIR2DS3, KIR2DS4, KIR2DS5, KIR3DL1, KIR3DL2,
KIR3DL3, KIR3DS1, KRT38, LCT, LIG1, LIG3, LTA, MADCAM1, MAPK14, MBD4, MBL2, MPG, MPO, MT-ATP8, MT-ND3, MTHFR, MUTYH, MYO1G, NFKBIA, NOD2, NOS1, NOS2, NTHL1, OGG1, PADI4,
PARP1, PCNA, PECAM1, PNKP, POLB, POLD1, POLD2, POLE, POLI, PTPN22, PTPRC, PUM3, RFC1, RFC2, RFC3, RFC4, RFC5, SELL, SLC19A1, SMAD3, SMUG1, SP110, TDG, TGFB1, TGFB2,
TGFBR2, THBD, TLR1, TLR10, TLR2, TLR3, TLR4, TLR5, TLR6, TLR8, TLR9, TNF, TNFRSF1A, TNFRSF1B, TNFSF13B, TYMP, TYMS, UGT2B17, UNG, VDR, VEGFA, XRCC1
